TG(22:5(4Z,7Z,10Z,13Z,16Z)/18:4(6Z,9Z,12Z,15Z)/22:5(7Z,10Z,13Z,16Z,19Z))
Homo sapiens, Harmonizome dataset HMDB Metabolites of Enzymes

Link: http://www.hmdb.ca/metabolites/HMDB55106
Set type: metabolite
Association: protein-metabolite associations by manual literature curation
Measurement: association by literature curation

Genes (34):
- MGLL (monoglyceride lipase)
- LIPC (lipase C, hepatic type)
- PLB1 (phospholipase B1)
- P4HB (prolyl 4-hydroxylase subunit beta)
- CETP (cholesteryl ester transfer protein)
- PNLIPRP1 (pancreatic lipase related protein 1)
- MTTP (microsomal triglyceride transfer protein)
- DGAT2 (diacylglycerol O-acyltransferase 2)
- SLC27A1 (solute carrier family 27 member 1)
- APOA1 (apolipoprotein A1)
- PNLIPRP2 (pancreatic lipase related protein 2 (gene/pseudogene))
- DGAT1 (diacylglycerol O-acyltransferase 1)
- APOE (apolipoprotein E)
- LIPF (lipase F, gastric type)
- APOA4 (apolipoprotein A4)
- CPT1A (carnitine palmitoyltransferase 1A)
- LIPE (lipase E, hormone sensitive type)
- CES1 (carboxylesterase 1)
- PNPLA4 (patatin like domain 4, phospholipase and triacylglycerol lipase)
- CPT1B (carnitine palmitoyltransferase 1B)
- CD36 (CD36 molecule (CD36 blood group))
- APOC3 (apolipoprotein C3)
- MOGAT2 (monoacylglycerol O-acyltransferase 2)
- LIPG (lipase G, endothelial type)
- LIPA (lipase A, lysosomal acid type)
- CPT2 (carnitine palmitoyltransferase 2)
- PNPLA3 (patatin like domain 3, 1-acylglycerol-3-phosphate O-acyltransferase)
- APOA5 (apolipoprotein A5)
- MOGAT1 (monoacylglycerol O-acyltransferase 1)
- PNLIP (pancreatic lipase)
- MOGAT3 (monoacylglycerol O-acyltransferase 3)
- APOB (apolipoprotein B)
- LPL (lipoprotein lipase)
- CEL (carboxyl ester lipase)
